GO term: signal recognition particle
Species: Danio rerio
Database: Gene Ontology annotations
Description: A complex of protein and RNA which facilitates translocation of proteins across membranes.
Identifier: GO:0048500
Parent terms: is a ribonucleoprotein complex; part of cytoplasm
Child terms with annotated genes: signal recognition particle, endoplasmic reticulum targeting (2)
Aspect: cellular component
Evidence codes: IEA electronic annotation

Genes annotated directly (2):
- srp54 (signal recognition particle 54): part of, IEA
- srp72 (signal recognition particle 72): part of, IEA
